Cercopithecine alphaherpesvirus 2 uracil-DNA glycosylase (gene: UL2)
Homo sapiens, Enrichr library Virus-Host PPI P-HIPSTer 2020

Set type: human proteins that interact, or are predicted to interact, with a virus or viral protein
Resource: http://phipster.org/

Genes (14):
- BAG3 (BAG cochaperone 3)
- CDK2 (cyclin dependent kinase 2)
- CSNK2A1 (casein kinase 2 alpha 1)
- CTNNB1 (catenin beta 1)
- FN1 (fibronectin 1)
- GRB2 (growth factor receptor bound protein 2)
- ITGA4 (integrin subunit alpha 4)
- PSMA3 (proteasome 20S subunit alpha 3)
- PTS (6-pyruvoyltetrahydropterin synthase)
- RAD23B (RAD23 nucleotide excision repair protein B)
- SRC (SRC proto-oncogene, non-receptor tyrosine kinase)
- UNG (uracil DNA glycosylase)
- YWHAQ (tyrosine 3-monooxygenase/tryptophan 5-monooxygenase activation protein theta)
- YWHAZ (tyrosine 3-monooxygenase/tryptophan 5-monooxygenase activation protein zeta)
